# dihydropyrimidine dehydrogenase deficiency

Organism: Caenorhabditis elegans
Source: Alliance of Genome Resources disease annotations
Evidence codes: IEA electronic annotation

A purine-pyrimidine metabolic disorder that is an autosomal recessive metabolic disorder in which there is absent or significantly decreased activity of dihydropyrimidine dehydrogenase, an enzyme involved in the metabolism of uracil and thymine.

Associated genes (1):
- dpyd-1 (Dihydropyrimidine dehydrogenase): implicated via orthology, IEA based on DPYD (Hsa)

Identifier: DOID:14218
Synonyms: dihydropyrimidine dehydrogenase deficiencies; dihydropyrimidinuria; Dihydropyrimidinurias; dihydrouracil dehydrogenase deficiency; DPD Deficiencies; DPD Deficiency
Parent terms: is a purine-pyrimidine metabolic disorder
